negative regulation of lymphoid progenitor cell differentiation
Homo sapiens, Gene Ontology annotations

Any process that stops, prevents or reduces the frequency, rate or extent of lymphoid progenitor cell differentiation.

Identifier: GO:1905457
Synonyms: down regulation of lymphoid progenitor cell differentiation; down-regulation of lymphoid progenitor cell differentiation; downregulation of lymphoid progenitor cell differentiation
Parent terms: is a negative regulation of hematopoietic progenitor cell differentiation; is a regulation of lymphoid progenitor cell differentiation
Regulates: negatively regulates lymphoid progenitor cell differentiation
Child terms with annotated genes: negative regulation of pro-B cell differentiation (3)
Aspect: biological process
Evidence codes: IEA electronic annotation; ISS sequence or structural similarity

Genes annotated directly (1):
- PCID2 (PCI domain containing 2): involved in, ISS; IEA

Further genes annotated to more specific terms (3):
NOTCH1, HES5, HES1
